Organism: Caenorhabditis elegans
Source: Alliance of Genome Resources curated wild-type expression

Genes expressed here (3):
- egl-18 (Putative transcription factor egl-18): (Nematoda Life Stage, in situ reporter) PMID:11532911
- elt-6 (Transcription factor elt-6): (Nematoda Life Stage, in situ reporter) PMID:11532911
- hlh-1 (Myoblast determination protein 1 homolog): (Nematoda Life Stage, immunohistochemistry) PMID:2175254

Structure: MSapppap
Embryonic cell of pedigree MSapppap.
Identifier: WBbt:0005873
Parent terms: is a body wall muscle cell from MS lineage; is a embryonic cell; is a DLL muscle
